Relations of Homo sapiens USP12P1 in curated interaction databases, through Pathway Commons

USP12P1 interacts with WDR20 (BioGRID) [PMID 20147737].